# positive regulation of circadian sleep/wake cycle, non-REM sleep

Organism: Gallus gallus
Source: Gene Ontology annotations
Aspect: biological process
Evidence codes: IEA electronic annotation

Any process that activates or increases the duration or quality of non-rapid eye movement (NREM) sleep.

Genes annotated directly (1):
- GHRL (ghrelin/obestatin prepropeptide): involved in, IEA

Identifier: GO:0046010
Synonyms: positive regulation of non-REM sleep; up regulation of circadian sleep/wake cycle, non-REM sleep; up-regulation of circadian sleep/wake cycle, non-REM sleep; upregulation of circadian sleep/wake cycle, non-REM sleep
Parent terms: is a regulation of circadian sleep/wake cycle, non-REM sleep; is a positive regulation of circadian sleep/wake cycle, sleep
Regulates: positively regulates circadian sleep/wake cycle, non-REM sleep
